Phenotype: position of spindle pole body: abnormal
Species: Candida albicans SC5314
Database: Candida Genome Database phenotype annotations
Description: The position of the mitotic or meiotic spindle pole body.

Genes whose perturbation gives this phenotype (2):
- ARP1 (actin-related protein 1): null, homozygous diploid, classical genetics PMID:33363697
- EIP1: repressible, heterozygous diploid, classical genetics, repressing media (+methionine and cysteine) PMID:31411946
